Organism: Mus musculus
Source: miEAA, miRTarBase mature

microRNAs (4):
mmu-miR-223-3p, mmu-miR-425-5p, mmu-miR-301b-3p, mmu-miR-146a-5p

microRNA set: Map1b
